Organism: Homo sapiens
Source: DSigDB
Evidence: approved drug, PubChem bioassay activity

Targets (3):
- NR3C1 (nuclear receptor subfamily 3 group C member 1): Ratio Potency (uM) 0.356333 uM
- ESR1 (estrogen receptor 1): Potency 29.8493 uM
- AR (androgen receptor): Potency 0.0301 uM; Ratio Potency (uM) 0.0325083 uM; Potency 0.1496 uM

Compound: hydrocortisone sodium phosphate
